Organism: Danio rerio
Source: Gene Ontology annotations
Aspect: biological process
Evidence codes: IBA biological aspect of ancestor; IEA electronic annotation

Genes annotated directly (2):
- uox (urate oxidase): involved in, IBA
- xdh (xanthine dehydrogenase): involved in, IEA

GO term: purine nucleobase catabolic process
The chemical reactions and pathways resulting in the breakdown of purine nucleobases, one of the two classes of nitrogen-containing ring compounds found in DNA and RNA, which include adenine and guanine.
Identifier: GO:0006145
Synonyms: purine base breakdown; purine base catabolic process; purine base catabolism; purine base degradation
Parent terms: is a purine nucleobase metabolic process; is a nucleobase catabolic process; is a purine-containing compound catabolic process
Child terms with annotated genes: xanthine catabolic process (1)
